# receptor antagonist activity (GO:0048019)

Organism: Mus musculus
Source: miEAA, GO Annotations indirect mature

microRNAs (8):
- mmu-miR-741-3p
- mmu-miR-3473a
- mmu-miR-3473c
- mmu-miR-692
- mmu-miR-1894-5p
- mmu-miR-324-3p
- mmu-miR-185-5p
- mmu-miR-882
